Set: Immunoglobulin Class-Switch Recombination via Alternative End-Joining
Species: Homo sapiens
Database: Enrichr library Elsevier Pathway Collection
Set type: genes taking part in a curated pathway
Resource: http://www.transgene.ru/disease-pathways/

Genes (11):
- RBBP8 (RB binding protein 8, endonuclease)
- UNG (uracil DNA glycosylase)
- H2AX (H2A.X variant histone)
- REV1 (REV1 DNA directed polymerase)
- PARP1 (poly(ADP-ribose) polymerase 1)
- MSH2 (mutS homolog 2)
- TP53BP1 (tumor protein p53 binding protein 1)
- MDC1 (mediator of DNA damage checkpoint 1)
- EXO1 (exonuclease 1)
- MSH6 (mutS homolog 6)
- AICDA (activation induced cytidine deaminase)
